Polistes annularis: curated Gene Ontology annotations
Source: UniProt-GOA
Evidence codes: IDA direct assay; ISS sequence or structural similarity

venom-mediated disruption of extracellular matrix in another organism (biological process, GO:0044523)
- Q9U6V9 (Hyaluronidase Pol a 2): involved in, ISS

hyalurononglucosaminidase activity (molecular function, GO:0004415)
- Q9U6V9: enables, ISS

extracellular region (cellular component, GO:0005576)
- Q9U6V9: located in, IDA PMID:8828537
